Organism: Mus musculus
Source: miEAA, miRTarBase mature

microRNAs (21):
- mmu-miR-10b-5p
- mmu-miR-101c
- mmu-miR-34a-5p
- mmu-miR-201-5p
- mmu-miR-1195
- mmu-miR-339-5p
- mmu-miR-449c-5p
- mmu-miR-10a-5p
- mmu-miR-298-5p
- mmu-miR-665-3p
- mmu-miR-34b-5p
- mmu-miR-3082-5p
- mmu-miR-706
- mmu-miR-546
- mmu-miR-449b
- mmu-miR-1199-5p
- mmu-miR-34c-5p
- mmu-miR-449a-5p
- mmu-miR-3089-5p
- mmu-miR-709
- mmu-let-7b-5p

microRNA set: Fam118a
